GO term: rRNA (adenine) methyltransferase activity
Species: Candida tropicalis MYA-3404
Database: Gene Ontology annotations
Description: Catalysis of the reaction: S-adenosyl-L-methionine + rRNA = S-adenosyl-L-homocysteine + rRNA containing methyladenine.
Identifier: GO:0016433
Parent terms: is a rRNA methyltransferase activity
Child terms with annotated genes: rRNA (adenine-N6,N6-)-dimethyltransferase activity (2)
Aspect: molecular function
Evidence codes: IEA electronic annotation

Genes annotated directly (1):
- DIM1 (putative dimethyladenosine transferase): enables, IEA

Further genes annotated to more specific terms (1):
CTRG_01418
